presynaptic chaperone-mediated protein folding
Homo sapiens, SynGO expert annotations, shown on human orthologs

Parent terms: under process in the presynapse

Genes annotated directly (3):
- DNAJC5 (DnaJ heat shock protein family (Hsp40) member C5): (Intact tissue, Cultured neurons, Cell-free system, Genetic transformation, Over-expression, Confocal, Western blot) PMID 21151134
- HSPA8 (heat shock protein family A (Hsp70) member 8): (Intact tissue, Cell-free system, Over-expression, Western blot, IP + WB/MSMS) PMID 21151134
- SGTA (small glutamine rich tetratricopeptide repeat co-chaperone alpha): (Cell-free system, Antibody, Western blot) PMID 21151134
